Gene set: TG(22:1(13Z)/16:1(9Z)/22:2(13Z,16Z))
Species: Homo sapiens
Database: Harmonizome dataset HMDB Metabolites of Enzymes
Link: http://www.hmdb.ca/metabolites/HMDB51551
Set type: metabolite
Association: protein-metabolite associations by manual literature curation
Measurement: association by literature curation

Genes (34):
- APOA1 (apolipoprotein A1)
- APOA4 (apolipoprotein A4)
- APOA5 (apolipoprotein A5)
- APOB (apolipoprotein B)
- APOC3 (apolipoprotein C3)
- APOE (apolipoprotein E)
- CD36 (CD36 molecule (CD36 blood group))
- CEL (carboxyl ester lipase)
- CES1 (carboxylesterase 1)
- CETP (cholesteryl ester transfer protein)
- CPT1A (carnitine palmitoyltransferase 1A)
- CPT1B (carnitine palmitoyltransferase 1B)
- CPT2 (carnitine palmitoyltransferase 2)
- DGAT1 (diacylglycerol O-acyltransferase 1)
- DGAT2 (diacylglycerol O-acyltransferase 2)
- LIPA (lipase A, lysosomal acid type)
- LIPC (lipase C, hepatic type)
- LIPE (lipase E, hormone sensitive type)
- LIPF (lipase F, gastric type)
- LIPG (lipase G, endothelial type)
- LPL (lipoprotein lipase)
- MGLL (monoglyceride lipase)
- MOGAT1 (monoacylglycerol O-acyltransferase 1)
- MOGAT2 (monoacylglycerol O-acyltransferase 2)
- MOGAT3 (monoacylglycerol O-acyltransferase 3)
- MTTP (microsomal triglyceride transfer protein)
- P4HB (prolyl 4-hydroxylase subunit beta)
- PLB1 (phospholipase B1)
- PNLIP (pancreatic lipase)
- PNLIPRP1 (pancreatic lipase related protein 1)
- PNLIPRP2 (pancreatic lipase related protein 2 (gene/pseudogene))
- PNPLA3 (patatin like domain 3, 1-acylglycerol-3-phosphate O-acyltransferase)
- PNPLA4 (patatin like domain 4, phospholipase and triacylglycerol lipase)
- SLC27A1 (solute carrier family 27 member 1)
